ZNF597 (zinc finger protein 597)
Homo sapiens, DoRothEA, low-confidence levels D and E

Confidence scale: A (highest, curated) to E (lowest, predicted from motifs or co-expression)

Confidence E, positive mode of regulation (77):
ABHD13, BAG5, BLOC1S6, BRAP, C21orf91, CCDC32, CCNJ, CCNT1, CDKN2AIP, CNOT7, DCP1A, DDX20, DIS3, DNTTIP2, ECD, EIF5, EXOC8, FBXO28, FBXO33, GGNBP2, HAUS2, HSPA14, ICE1, KBTBD8, MIS12,
MPHOSPH10, MSL2, MTRR, MYNN, NIFK, NKAPD1, QTRT2, RIOK2, RMP64, SENP2, SIRT1, SLC25A32, SLC30A5, SNIP1, TAF4B, TBP, TGDS, THAP12, THUMPD1, THUMPD3, TOX4, TRA2B, TRMT5, TXLNG, UNC50,
USPL1, UTP15, UTP23, UTP3, VCPIP1, VEZF1, XPO4, YRDC, YTHDF1, YTHDF3, ZBTB11, ZBTB6, ZCCHC3, ZNF12, ZNF134, ZNF14, ZNF200, ZNF222, ZNF230, ZNF24, ZNF256, ZNF263, ZNF281, ZNF322, ZNF507,
ZNF614, ZNF669
